microRNA set: L-amino acid transport
Species: Mus musculus
Database: miEAA, miRPathDB GO Biological process mature

microRNAs (5):
mmu-miR-1983, mmu-miR-1b-3p, mmu-miR-3097-5p, mmu-miR-412-3p, mmu-miR-471-3p
